Sorsby's fundus dystrophy
Rattus norvegicus, Rat Genome Database disease ontology annotations

A hereditary retinal dystrophy that is characterized by loss of central vision as a result of macular disease by the fourth to fifth decade and peripheral visual loss in late life, and that has material basis in autosomal dominant inheritance of heterozygous mutation in the TIMP metallopeptidase inhibitor 3 (TIMP3) gene on chromosome 22q12.

Identifier: DOID:0090114
Synonyms: Fundus Dystrophy, Pseudoinflammatory, of Sorsby; Macular Dystrophy, Hemorrhagic; SFD; Sorsby fundus dystrophy; TIMP3-RELATED CONDITION; TIMP3-RELATED DISORDERS
Parent terms: is a autosomal dominant disease; is a macular degeneration; is a hereditary retinal dystrophy
Evidence codes: ISO sequence orthology; ISS sequence or structural similarity

Genes annotated directly (1):
- Timp3 (TIMP metallopeptidase inhibitor 3): ISO from CTD; ISO from OMIM; ISS from MouseDO
